DG(20:4(8Z,11Z,14Z,17Z)/18:4(6Z,9Z,12Z,15Z)/0:0)
Homo sapiens, Harmonizome dataset HMDB Metabolites of Enzymes

Link: http://www.hmdb.ca/metabolites/HMDB07541
Set type: metabolite
Association: protein-metabolite associations by manual literature curation
Measurement: association by literature curation

Genes (120):
CDS1, DGKZ, LIPC, PRKD1, RACGAP1, CDIPT, PLCB1, UNC13B, DGKQ, PLCD1, MOGAT3, PNLIPRP2, PNPLA4, KSR1, PRKCE, RASGRP3, PDZD8, MYO9A, ARHGAP45, DGKG, RASSF1, TRPC7, PLCB3, BRAF, ARAF,
PLCG1, TRPC6, PLCG2, SGMS1, CIT, ROCK1, AKAP13, LIPG, DGKK, AGK, PLEKHM1, PCYT1A, RASGRP1, SGMS2, PRKCG, RAPGEF2, UNC13A, DGAT1, DAGLB, PNLIP, PRKCI, STAC, PLPP2, PNPLA3, MOGAT1,
PNPLA2, PRKCB, PLCZ1, PLCB4, RASGRP4, RASSF5, DGKB, ROCK2, GMIP, PGS1, STAC3, PLCD3, CDC42BPA, PRKCQ, PRKD3, PNLIPRP1, DGKH, DGKI, RASGRP2, TRPC3, DGKD, PRKD2, RAF1, VAV3, CHN1,
PLEKHM1P1, UNC13C, DGAT2, ARHGEF28, CHN2, VAV1, PRKCD, MOGAT2, MYO9B, DGAT2L6, PLPP1, GAL3ST1, CHPT1, PLEKHM3, PRKCA, LIPE, AWAT1, CDS2, STAC2, PLPP3, ARHGEF2, LIPF, CEL, PLCB2, PLCD4,
PLCH1, DEF8, DAGLA, SNTG1, PITPNM1, PLCH2, TNS2, PLCE1, PRKCZ, AWAT2, DGKE, DGKA, PNLIPRP3, LPL, KSR2, VAV2, CDC42BPB, PRKCH, CDC42BPG, ARHGAP29
